peptide butyryltransferase activity
Sus scrofa, Gene Ontology annotations

Catalysis of the reaction: butyryl-CoA + lysine in peptide = CoA + N-butyryl-lysine-peptide.

Identifier: GO:0140065
Parent terms: is a acyltransferase activity, transferring groups other than amino-acyl groups
Child terms with annotated genes: histone butyryltransferase activity (1)
Aspect: molecular function
Evidence codes: IEA electronic annotation

Genes annotated directly (2):
- EP300 (E1A binding protein p300): enables, IEA
- KAT5 (lysine acetyltransferase 5): enables, IEA
